# transporter inhibitor activity

Organism: Sus scrofa
Source: Gene Ontology annotations
Aspect: molecular function
Evidence codes: IEA electronic annotation

Binds to and stops, prevents, or reduces the activity of a transporter.

Genes annotated directly (2):
- PCSK9 (proprotein convertase subtilisin/kexin type 9): enables, IEA
- PLN (phospholamban): enables, IEA

Further genes annotated to more specific terms (24):
CFTR COMMD1 ENSA FKBP1B HAMP ITPR1 KDSR LAMP1 LAMP2 LYNX1 MCUB NEDD4 NEDD4L PACSIN3 SCN1B SCN3B STOM STOML3 TMC7 TNNI3 WNK1 WNK2 WNK3 WNK4

Identifier: GO:0141110
Parent terms: is a molecular function inhibitor activity; is a transporter regulator activity
Child terms with annotated genes: channel inhibitor activity (24); iron ion transmembrane transporter inhibitor activity (1)
